Oral pharyngeal disorders
Homo sapiens, Enrichr library Rare Diseases GeneRIF ARCHS4 Predictions

Set type: genes associated with a disease
Resource: https://www.ncbi.nlm.nih.gov/gene/about-generif

Genes (200):
ITGAX, TGFB1, EHBP1L1, TEP1, MSC, SOCS1, HLA-B, ICAM1, THEMIS2, CD68, PARP14, FURIN, SOCS3, SLC15A3, TYK2, ARHGAP27, ELL, LILRB1, RIPK1, VASP, RPS6KA1, DHX58, PPP1R18, TRAF1, AOAH,
SPSB1, PLEKHO2, NCF2, AP5Z1, GRAMD1A, CASP4, TYMP, LCP2, ACSL1, EFHD2, MX2, SDF4, PTPN1, SUSD6, TICAM1, TBC1D2B, WDR81, CYTH4, ISY1-RAB43, TNFRSF1B, SBNO2, TNFRSF1A, EHD1, CD4, MGAT1,
FBRS, PML, IRF1, BCL3, RAB35, MVP, SRC, IRAK2, CYTH1, LYN, ADGRE2, NADK, UNC93B1, ARAP1, LILRB4, PIK3R5, CHMP4B, SECTM1, GPR84, DNM2, RXRA, IRF9, TAP1, ADGRE5, CTSH,
RASSF5, OSCAR, CEBPB, RAB5C, AQP9, LITAF, CD40, SIGLEC9, FOSL2, APOBR, AMPD3, TNFAIP8, IL10RA, IFNGR2, EHD4, STX11, EML3, TOM1, FMNL1, NBEAL2, LAPTM5, KLF13, AP5B1, PARP10, HCK,
HCLS1, DTX3L, ZC3H12A, GRN, SQOR, CCR5, RHOG, PRKCD, CSK, PARP12, HLA-E, ANXA11, METRNL, GNAI2, GPR132, RELB, STAT6, SPHK1, NLRC5, IL6R, ZNFX1, GRINA, PFKFB3, CTDSP1, SLAMF7,
HELZ2, TLN1, TNIP1, EMILIN2, H6PD, CD274, TRIM25, CTSS, MOB3C, SIGLEC1, NOD2, IL4R, LRP10, NINJ1, RIN3, SHFL, PIK3AP1, MAPKAPK2, MBD2, CTSZ, HLA-A, NFKBIE, PILRA, STXBP2, NFKB1,
TNFRSF14, ZDHHC5, MYO9B, GMIP, WDR1, IL13RA1, ADORA2A, SLC43A2, OAS2, LILRB3, ABCD1, IRF7, MAP2K3, N4BP1, IL1RN, SPI1, ARHGAP30, KHNYN, RAPGEF1, GBP2, LCP1, RNF19B, CASP5, DOCK2, IER3,
NUCB1, APOL6, SH3BP1, CYBA, ELF4, STK40, IRF5, TNFAIP2, ADAM8, NFKB2, LGALS9, MYO1G, FCGRT, LAMP1, PLAUR, LILRB2, GAK, PIM3, MAN2B1, TMEM127, TLR2, OGFR, TCIRG1, TMBIM1, LIMK2
